psychomotor behavior
Canis lupus familiaris, Gene Ontology annotations

The specific behavior of an organism that combines cognitive functions and physical movement. For example, driving a car, throwing a ball, or playing a musical instrument.

Identifier: GO:0036343
Parent terms: is a motor behavior
Aspect: biological process
Evidence codes: IEA electronic annotation

Genes annotated directly (2):
- C12orf57: involved in, IEA
- GRP (gastrin releasing peptide): involved in, IEA
